Gene set: Mero-82
Species: Homo sapiens
Database: Enrichr library DepMap CRISPR GeneDependency CellLines 2023
Set type: genes whose CRISPR knockout reduces the fitness of a cancer cell line
Resource: https://depmap.org/

Genes (339):
MRPL51, DUXA, KLHL11, RBM18, MRPL11, XRCC2, NCOA4, RNASEH2A, XYLT2, RBM10, RSAD1, GOLT1B, TSEN34, SAMHD1, CHLSN, H2BC18, VCL, FEV, RARS2, GAS2L2, RRP36, DARS2, TIMM8A, LEMD2, CD5,
ACD, CCDC144A, GOLGA6D, TWF1, IER3IP1, MRPL58, TUBD1, CD27, NFE2L3, NUTM2A, OLFML3, DPY19L2, MYO1H, ADH5, CCDC74B, PLEKHM1, SDHB, SLC35B2, TNPO1, SFTA2, C1orf52, CPT1A, NAA40, GADD45GIP1, PRPF39,
POLR2M, CSH2, RMI2, CD2BP2, KIF2C, PITRM1, LARS2, UNC45A, SOX9, WBP4, GOLGA6L6, ISCA1, ATMIN, HIKESHI, ZNF273, MRPL12, TRMT10C, FOXK1, MRPS2, NAA35, FAM50A, RPP25L, CREBBP, SEPHS2, BHLHA15,
GOLGA8N, ZNF511, HJV, CKAP2, DIPK2B, ATAD3B, TMEM167A, NMNAT1, ARID4B, CHMP1A, CTAGE9, RBSN, ATXN10, YTHDF2, POLG, MIX23, CYB5R4, UBA6, UBE2Z, CENPU, H2AC7, PI4KB, SACK1C, KMT2D, GLMN,
PHF12, ALG10B, PLEKHN1, SNRPA, MRPL44, MSH2, BOD1, DCPS, KDM8, DRAP1, INTS14, PRRC2A, SERINC4, CLHC1, PTGER3, TIAL1, ARHGAP29, MOG, AURKAIP1, SUZ12, ESCO2, ERAL1, SPECC1L, ABRAXAS1, SLC3A2,
LCMT1, GMNN, HAPLN2, UBIAD1, FAAP20, EAF1, CEP135, DSTN, SLC7A5, BTAF1, RALGAPA1, CCDC43, THAP12, FERMT2, KCNJ9, CTC1, SPAG5, NISCH, TEKT4, ICE2, H3C11, NR2C2AP, AIFM1, INHBE, C1QBP,
KCTD10, LMNA, F2, TCERG1, MRPS25, SLX4, MRPS7, SNRNP48, CWC25, TOR2A, TXNRD1, MCPH1, FRAT2, LAGE3, TRAPPC2L, PIMREG, IQCF3, NAMPT, EXT2, LLPH, DMRTB1, UBR5, OTUD5, SPCS1, STIP1,
CLK2, CDIN1, BMF, MAST1, CDK5RAP3, C3orf38, ZRANB2, PRORP, HDAC7, PTTG1, GOLGA6B, CWF19L1, EXTL3, PPIH, MRPL23, RGPD4, SLC44A3, CCDC88B, METTL1, IDH3A, RGP1, USP1, PTCD1, COG4, AGAP9,
DDX1, TEFM, ABHD15, POM121, FH, SUSD4, GGNBP2, AKIRIN1, MRPL54, PARS2, CD101, ATAD2, HEATR3, PTMS, NDE1, RPUSD4, CIP2A, PSTK, UQCRB, SCAF11, BRD2, YAP1, KRTCAP2, MTA2, ARF1,
PDCL, PARN, RTRAF, SCGB1D1, PRUNE1, HSF1, KPNA2, DDX17, MRM2, ZNRD2, ATAD5, MANF, ASH2L, FGFR1, RRAGA, FIBP, STRIP1, ACSL3, GFM1, CIRSR, RNASEH2C, PRDM10, CHTF8, JUN, KMT5B,
DNLZ, MRPS31, ADSS2, SH3PXD2A, LSM12, NUDT17, NSMCE4A, POLR1G, ZFP36L2, C19orf25, KRTAP19-3, RHPN1, DDA1, COG2, CKS2, HEMK2, COX11, TPRKB, NDUFAF4, PYURF, FARS2, SDHAF2, TIPRL, PPM1M, AGAP2,
CDC42EP2, INTS15, BCL9, LIN28A, LENG1, CMTM4, PDCL3, WDR45, TUBE1, DNAJA1, CAND1, ENSA, TFB1M, MRPS28, LIAS, ITGB5, SLC39A10, YEATS2, H2AC8, PNKP, ASS1, MRPS17, NSMCE1, PPA2, NSUN4,
MLX, PPARGC1B, RSPH9, BAD, ADAM11, SLC25A28, H1-2, MYO15A, PCNX3, GPR155, KIF18B, COXFA4, MON2, SEPSECS, VEZT, YIPF2, ITGAV, CNNM3, WNT1, TEN1, XRCC4, VTI1B, ORC3, ADCY4, TMEM270,
CPAMD8, ATP5ME, CACYBP, BRCA1, RHOT1, MRPL9, RAD51B, ABHD17A, CCDC38, B3GAT3, IMPDH1, DOLK, SLX9, WDR4
